Disease: Tonic - clonic seizures
Species: Homo sapiens
Database: DisGeNET, all sources
UMLS: C0494475
Class: Disease or Syndrome

Score 0.3 or more (104):
KCNQ2, CDKL5, GAMT, INS, KCNJ11, MECP2, POLG, SLC2A1, TBCD, PNKP, SLC12A5, HCN1, APOE, CHRNA4, IL6, KCNA2, ABAT, ACAT1, ACHE, ADCYAP1, ADORA2A, ADRA1B, AGT, ALAD, ALPL,
APEX1, ATP7A, BCHE, BDNF, CAT, CCK, CHAT, CHRM1, CHRNA3, CHRNA5, CHRNA7, CHRNB4, CLU, ABCC2, CNR1, CRH, CYP11A1, DRD1, DRD2, DRD3, FAAH, FGF2, FOXG1, FOS, GABRA5,
GAD2, GNB3, GRIA2, GRIK1, HTR1A, HTR1B, IDH2, IFNB1, IL1B, IMPA1, LEP, LETM1, MT3, NGF, NGFR, NOS1, NOS2, NPY, OPRK1, OPRM1, OXT, PAM, PDYN, POMC, PRKCD,
PTGS2, PVALB, REST, SLC1A1, SLC6A1, SLC6A2, SLC8A1, SLC8A3, SOD2, SST, SSTR2, SYN2, TCF4, TRH, TSC1, TSC2, SLC30A1, MPDZ, NRP2, SIGMAR1, MLC1, GHRL, RBFOX1, CNNM2, PLPPR1,
SLC17A7, MIB1, PIGM, D2HGDH

Score 0.1 to 0.3 (167):
ABCB1, SCN1A, GABRG2, EFHC1, CSTB, GABRA1, KCNQ3, SCN2A, SCN9A, ALDH5A1, ACADM, ADRA2B, AGTR2, ATP1A2, ALDH7A1, BUB1B, CACNA1A, CACNA1C, CACNA1D, CHD2, CLCN4, TPP1, DLG3, DMD, SARDH,
DNM1, CLN8, ACSL4, FGF12, MTOR, GABRB3, GABRD, GCK, GDI1, GNAO1, GNB1, GRIA3, GRN, GRIN2A, GYS1, HCFC1, HNRNPU, SP110, PDX1, KCNA1, KCNMA1, LBR, MAPT, MT-ATP6, MT-TC,
MT-CO1, MT-CO2, MT-CO3, MT-CYB, MT-ND1, MT-ND2, MT-ND3, MT-ND4, MT-ND5, MT-ND6, MT-TF, MT-TH, MT-TK, MT-TL1, MT-TQ, MT-TS1, MT-TS2, MT-TV, MT-TW, NEK1, NEUROD2, PAK3, PLAGL1, PPP3CA, MAPK10,
PRPS1, PSAP, PSEN1, PSPH, RORB, RPS6KA3, SCN1B, SCN8A, STAT3, STXBP1, ABCC8, SYP, CNTN2, TSPAN7, VCP, ZNF711, ZNF41, ZNF142, USP9X, CASK, JRK, GPAA1, ST3GAL5, SQSTM1, CACNA1H,
AP3D1, PIGQ, ARHGEF6, PIGL, FRMPD4, MED12, CERT1, ATP6AP2, GPHN, MTHFS, CERS1, RAI1, AFG3L2, MID2, IL1RAPL1, CNKSR2, IQSEC2, CUX2, CLASP1, FTSJ1, TXN2, CHMP2B, PHGDH, PGAP2, PIGP,
TUBA8, TREM2, TMEM106B, PIGV, VPS11, ALG1, HYMAI, CPA6, THOC2, TBC1D24, PCDH19, HACE1, SLC25A19, TRAPPC11, STEEP1, UPF3B, FA2H, SLC25A22, ALG13, TRIM8, ADGRV1, SLC9A7, GPT2, PIGO, PIGY,
PGAP3, STX1B, RAB39B, NIPA1, EARS2, PTCHD1, SIK1, KCTD7, ARX, C9orf72, PIGW, ZFP57, ZNF81, USP27X, SAMD12, RNU4ATAC, ST20-MTHFS

Score below 0.1, mostly text-mined (29):
- KCNC1 (potassium voltage-gated channel subfamily C member 1)
- SLC20A2 (solute carrier family 20 member 2)
- ECA1 (epilepsy, childhood absence 1)
- ACACA (acetyl-CoA carboxylase alpha)
- ACP1 (acid phosphatase 1)
- CCKBR (cholecystokinin B receptor)
- CYP1A2 (cytochrome P450 family 1 subfamily A member 2)
- CYP2D6 (cytochrome P450 family 2 subfamily D member 6 (gene/pseudogene))
- GJA8 (gap junction protein alpha 8)
- INHA (inhibin subunit alpha)
- KCNJ10 (potassium inwardly rectifying channel subfamily J member 10)
- MANBA (mannosidase beta)
- MAOA (monoamine oxidase A)
- MMP9 (matrix metallopeptidase 9)
- PDGFB (platelet derived growth factor subunit B)
- RPS19 (ribosomal protein S19)
- SCN2B (sodium voltage-gated channel beta subunit 2)
- SCN4B (sodium voltage-gated channel beta subunit 4)
- NR1H2 (nuclear receptor subfamily 1 group H member 2)
- NR4A3 (nuclear receptor subfamily 4 group A member 3)
- TNFSF14 (TNF superfamily member 14)
- SYNJ1 (synaptojanin 1)
- LGI1 (leucine rich glioma inactivated 1)
- BMS1 (BMS1 ribosome biogenesis factor)
- PHF24 (PHD finger protein 24)
- UBQLN1 (ubiquilin 1)
- SCN3B (sodium voltage-gated channel beta subunit 3)
- NPL (N-acetylneuraminate pyruvate lyase)
- SHANK3 (SH3 and multiple ankyrin repeat domains 3)
